Organism: Homo sapiens
Source: singleCellBase
Tissue: Testicle

Markers, PMID 30726734 (1):
PAGLN

Cell type: Ptm, Testicle
Papers: The Neonatal and Adult Human Testis Defined at the Single-Cell Level
